Phenotype: Attention deficit hyperactivity disorder (part 2 of 2)
Species: Homo sapiens
Database: Human Phenotype Ontology gene annotations
Description: Attention deficit hyperactivity disorder (ADHD) manifests at age 2-3 years or by first grade at the latest. The main symptoms are distractibility, impulsivity, hyperactivity, and often trouble organizing tasks and projects, difficulty going to sleep, and social problems from being aggressive, loud, or impatient.
Identifier: HP:0007018
Synonyms: ADHD; Attention deficit; Attention deficit disorder; Attention deficit-hyperactivity disorder; Attention deficits; Childhood attention deficit/hyperactivity disorder
Parent terms: is a Short attention span; is a Hyperactivity

Genes with this phenotype in their diseases, continued:
- MLH1: Lynch syndrome (ORPHA:144, frequent)
- MLXIPL: Williams-Beuren syndrome (OMIM:194050, frequent)
- MOG: Narcolepsy type 1 (ORPHA:2073, frequent)
- MRPL39: combined oxidative phosphorylation deficiency 59 (OMIM:620646, 1/1)
- MSH2: Lynch syndrome (ORPHA:144, frequent)
- MSH6 (mutS homolog 6): Lynch syndrome (ORPHA:144, frequent)
- MUTYH: Familial colorectal cancer Type X (ORPHA:440437, frequent)
- MYT1L: MYT1L-related developmental delay-intellectual disability-obesity syndrome (ORPHA:647799, frequent); intellectual developmental disorder, autosomal dominant 39 (OMIM:616521, 1/1)
- NAA15: intellectual developmental disorder, autosomal dominant 50, with behavioral abnormalities (OMIM:617787, 1/28)
- NAA60: basal ganglia calcification, idiopathic, 9, autosomal recessive (OMIM:620786, 2/10)
- NAV3: neurodevelopmental disorder with poor or absent speech, dysmorphic facies, and behavioral abnormalities (OMIM:621182, 6/8)
- NBEA: neurodevelopmental disorder with or without early-onset generalized epilepsy (OMIM:619157, 4/24)
- NBN: Nijmegen breakage syndrome (ORPHA:647, very frequent)
- NCF1: Williams syndrome (ORPHA:904, frequent)
- NDP: Norrie disease (ORPHA:649, occasional)
- NECAP1: Non-specific early-onset epileptic encephalopathy (ORPHA:442835, occasional)
- NEXMIF: Epilepsy with myoclonic-atonic seizures (ORPHA:1942, frequent)
- NF1: Neurofibromatosis type 1 due to NF1 mutation or intragenic deletion (ORPHA:363700, frequent)
- NFIA: 1p31p32 microdeletion syndrome (ORPHA:401986, frequent)
- NFIB: macrocephaly, acquired, with impaired intellectual development (OMIM:618286, 11/15)
- NIPA1: 15q11.2 microdeletion syndrome (ORPHA:261183, frequent)
- NIPA2: 15q11.2 microdeletion syndrome (ORPHA:261183, frequent)
- NIPBL: Cornelia de Lange syndrome 1 (OMIM:122470, 16/19); Cornelia de Lange syndrome (ORPHA:199, frequent)
- NKAP: intellectual developmental disorder, X-linked, syndromic, Hackmann-Di Donato type (OMIM:301039)
- NLGN1: autism, susceptibility to, 20 (OMIM:618830)
- NODAL: Midline interhemispheric variant of holoprosencephaly (ORPHA:93926, frequent); Lobar holoprosencephaly (ORPHA:93924, frequent); Alobar holoprosencephaly (ORPHA:93925, frequent); 1 more
- NOP56: Spinocerebellar ataxia type 36 (ORPHA:276198, very rare)
- NOTCH3: autosomal recessive cerebral arteriopathy with subcortical infarcts and leukoencephalopathy 1 (OMIM:621295, 1/1)
- NPAP1: Prader-Willi syndrome (OMIM:176270, frequent)
- NPAT: Familial colorectal cancer Type X (ORPHA:440437, frequent)
- NR2F1: Optic atrophy-intellectual disability syndrome (ORPHA:401777, occasional)
- NSD1: Sotos syndrome (ORPHA:821, very rare); Sotos syndrome (OMIM:117550, 2/2)
- NSUN6: intellectual developmental disorder, autosomal recessive 82 (OMIM:620779, 1/2)
- NTRK2: Non-specific early-onset epileptic encephalopathy (ORPHA:442835, occasional)
- NUS1: Non-specific early-onset epileptic encephalopathy (ORPHA:442835, occasional)
- OCRL: Oculocerebrorenal syndrome of Lowe (ORPHA:534, frequent)
- ODC1: neurodevelopmental disorder with alopecia and brain abnormalities (OMIM:619075, 2/3); Global developmental delay-alopecia-macrocephaly-facial dysmorphism-structural brain anomalies syndrome (ORPHA:544488, frequent)
- OPHN1: X-linked intellectual disability-cerebellar hypoplasia syndrome (ORPHA:137831, occasional)
- OTC: Ornithine transcarbamylase deficiency (ORPHA:664, occasional)
- P2RY11 (purinergic receptor P2Y11): Narcolepsy type 1 (ORPHA:2073, frequent)
- PACS2: Non-specific early-onset epileptic encephalopathy (ORPHA:442835, occasional)
- PAH: phenylketonuria (OMIM:261600)
- PANK2: Classic pantothenate kinase-associated neurodegeneration (ORPHA:216866, frequent)
- PARS2: Non-specific early-onset epileptic encephalopathy (ORPHA:442835, occasional)
- PCDH19: developmental and epileptic encephalopathy, 9 (OMIM:300088, 1/3)
- PCGF2: turnpenny-fry syndrome (OMIM:618371, 2/13)
- PCNT (pericentrin): Microcephalic osteodysplastic primordial dwarfism type II (ORPHA:2637, occasional)
- PDGFRB (platelet derived growth factor receptor beta): basal ganglia calcification, idiopathic, 4 (OMIM:615007, 1/13)
- PDZD8: intellectual developmental disorder with autism and dysmorphic facies (OMIM:620021, 2/4)
- PHF21A: intellectual developmental disorder with behavioral abnormalities and craniofacial dysmorphism with or without seizures (OMIM:618725, 4/5)
- PHIP: PHIP-related behavioral problems-intellectual disability-obesity-dysmorphic features syndrome (ORPHA:589905, frequent); PHIP-related behavioral problems-intellectual disability-obesity-dysmorphic features syndrome (OMIM:617991, 1/2)
- PIDD1: intellectual developmental disorder, autosomal recessive 75, with neuropsychiatric features and variant lissencephaly (OMIM:619827, 5/12)
- PIEZO2: Marden-Walker syndrome (ORPHA:2461, frequent)
- PIK3CA: Lynch syndrome (ORPHA:144, frequent)
- PLAG1 (PLAG1 zinc finger): Silver-Russell syndrome due to a point mutation (ORPHA:397590, occasional)
- PLCH1: Alobar holoprosencephaly (ORPHA:93925, frequent)
- PMS1: Lynch syndrome (ORPHA:144, frequent)
- PMS2: Lynch syndrome (ORPHA:144, frequent)
- POGZ: intellectual disability-microcephaly-strabismus-behavioral abnormalities syndrome (OMIM:616364, 15/19)
- POLA1: X-linked intellectual disability, Van Esch type (ORPHA:163976, very frequent); X-linked intellectual disability, van Esch type (OMIM:301030, 1/9)
- POLD1: Familial colorectal cancer Type X (ORPHA:440437, frequent)
- POLE: Familial colorectal cancer Type X (ORPHA:440437, frequent)
- PPFIA3 (PPFI scaffold protein A3): PPFIA3-related neurodevelopmental disorder (OMIM:621122, 3/6)
- PPM1D: intellectual developmental disorder with gastrointestinal difficulties and high pain threshold (OMIM:617450, 1/14)
- PPP1R12A: genitourinary and/or brain malformation syndrome (OMIM:618820, 1/12)
- PPP1R21: neurodevelopmental disorder with hypotonia, facial dysmorphism, and brain abnormalities (OMIM:619383, 2/6)
- PPP2CA: Houge-Janssens syndrome 3 (OMIM:618354, 2/16)
- PPP2R5C: Houge-Janssens syndrome 4 (OMIM:621185, 3/22)
- PPP3CA: Non-specific early-onset epileptic encephalopathy (ORPHA:442835, occasional)
- PRKAR1B (protein kinase cAMP-dependent type I regulatory subunit beta): Marbach-Schaaf neurodevelopmental syndrome (OMIM:619680, 5/5)
- PRKCG: spinocerebellar ataxia type 14 (OMIM:605361)
- PRKD1: congenital heart defects and ectodermal dysplasia (OMIM:617364, 1/3)
- PRNP: Familial Alzheimer-like prion disease (ORPHA:280397, very frequent)
- PRR12: neuroocular syndrome 1 (OMIM:619539, 2/3)
- PSMB1: neurodevelopmental disorder with microcephaly, hypotonia, and absent language (OMIM:620038, 1/2)
- PTCH1: Midline interhemispheric variant of holoprosencephaly (ORPHA:93926, frequent); Lobar holoprosencephaly (ORPHA:93924, frequent); Alobar holoprosencephaly (ORPHA:93925, frequent); 1 more
- PTCHD1: autism, susceptibility to, X-linked 4 (OMIM:300830)
- PTEN: Macrocephaly-intellectual disability-autism syndrome (ORPHA:210548, very rare)
- PUS7: intellectual developmental disorder with abnormal behavior, microcephaly, and short stature (OMIM:618342, 1/3)
- PWAR1: Prader-Willi syndrome (OMIM:176270, frequent)
- PWRN1: Prader-Willi syndrome (OMIM:176270, frequent)
- RAD21: Cornelia de Lange syndrome (ORPHA:199, frequent)
- RAI1: 17p11.2 microduplication syndrome (ORPHA:1713, very frequent); Smith-Magenis syndrome (ORPHA:819, very frequent)
- REL: 2p15p16.1 microdeletion syndrome (ORPHA:261349, frequent)
- RERE: RERE-related neurodevelopmental syndrome (ORPHA:494344, occasional); neurodevelopmental disorder with or without anomalies of the brain, eye, or heart (OMIM:616975, 2/10)
- RFC2: Williams syndrome (ORPHA:904, frequent)
- RFX7: intellectual developmental disorder, autosomal dominant 71, with behavioral abnormalities (OMIM:620330, 4/11)
- RIC1: Catifa syndrome (OMIM:618761, 7/8)
- RNU2-2: developmental and epileptic encephalopathy 119 (OMIM:621304, 1/1)
- RPL17: Diamond-Blackfan anemia 22 (OMIM:621262, 1/1)
- RPS20: Familial colorectal cancer Type X (ORPHA:440437, frequent)
- RPS6KC1: neurodevelopmental disorder with spasticity, thin corpus callosum, and decreased brain white matter (OMIM:621460, 1/12)
- RREB1: 22q11.2 deletion syndrome (ORPHA:567, frequent)
- RSRC1: intellectual developmental disorder, autosomal recessive 70 (OMIM:618402, 4/4)
- SATB2: SATB2-associated syndrome due to a pathogenic variant (ORPHA:576283, frequent); 2q32q33 deletion syndrome (ORPHA:251019, occasional)
- SCAPER (S-phase cyclin A associated protein in the ER): intellectual developmental disorder and retinitis pigmentosa; IDDRP (OMIM:618195, 3/4)
- SCN1A (sodium voltage-gated channel alpha subunit 1): Non-specific early-onset epileptic encephalopathy (ORPHA:442835, occasional); Epilepsy with myoclonic-atonic seizures (ORPHA:1942, frequent)
- SCN3A: Non-specific early-onset epileptic encephalopathy (ORPHA:442835, occasional); epilepsy, familial focal, with variable foci 4 (OMIM:617935, 1/4)
- SCN8A: Non-specific early-onset epileptic encephalopathy (ORPHA:442835, occasional); Myoclonic epilepsy of infancy (ORPHA:86909, very frequent); cognitive impairment with or without cerebellar ataxia (OMIM:614306, 2/3)
- SEC24C: 22q11.2 deletion syndrome (ORPHA:567, frequent)
- SEMA3E: CHARGE syndrome (ORPHA:138, frequent)
- SEMA4A: Familial colorectal cancer Type X (ORPHA:440437, frequent)
- SETBP1: intellectual developmental disorder, autosomal dominant 29 (OMIM:616078, 6/34)
- SGSM3: autosomal recessive intellectual developmental disorder 84 (OMIM:620401, 1/13)
- SH2B1: Proximal 16p11.2 microdeletion syndrome (ORPHA:261197, frequent); Distal 16p11.2 microdeletion syndrome (ORPHA:261222, very frequent)
- SH3KBP1: immunodeficiency 61 (OMIM:300310, 2/2)
- SHH: Midline interhemispheric variant of holoprosencephaly (ORPHA:93926, frequent); Lobar holoprosencephaly (ORPHA:93924, frequent); Alobar holoprosencephaly (ORPHA:93925, frequent); 1 more
- SHMT2: neurodevelopmental disorder with cardiomyopathy, spasticity, and brain abnormalities (OMIM:619121, 3/4)
- SHOC2: Noonan syndrome-like disorder with loose anagen hair 1 (OMIM:607721, 1/1)
- SIM1: Obesity due to SIM1 deficiency (ORPHA:369873, frequent)
- SIN3A: chromosome 15q24 deletion syndrome (OMIM:613406)
- SIX3: Midline interhemispheric variant of holoprosencephaly (ORPHA:93926, frequent); Lobar holoprosencephaly (ORPHA:93924, frequent); Alobar holoprosencephaly (ORPHA:93925, frequent); 1 more
- SLC13A5: Non-specific early-onset epileptic encephalopathy (ORPHA:442835, occasional)
- SLC1A2: Non-specific early-onset epileptic encephalopathy (ORPHA:442835, occasional)
- SLC25A36: hyperinsulinemic hypoglycemia, familial, 8 (OMIM:620211, 1/1)
- SLC2A1: Epilepsy with myoclonic-atonic seizures (ORPHA:1942, frequent)
- SLC38A3: Non-specific early-onset epileptic encephalopathy (ORPHA:442835, occasional)
- SLC6A1: Epilepsy with myoclonic-atonic seizures (ORPHA:1942, frequent); Proximal 3p25.3 microdeletion syndrome (ORPHA:435638, occasional); epilepsy with myoclonic atonic seizures (OMIM:616421, 2/10)
- SLC6A11: Proximal 3p25.3 microdeletion syndrome (ORPHA:435638, occasional)
- SLC6A19: Hartnup disease (OMIM:234500, 1/1)
- SLC6A8: creatine transporter deficiency (OMIM:300352)
- SLC7A6OS: epilepsy, progressive myoclonic, 12 (OMIM:619191, 1/6)
- SLC9A7: intellectual developmental disorder, X-linked 108 (OMIM:301024, 1/5)
- SLF2: Atelis syndrome 1 (OMIM:620184, 2/7)
- SLITRK1: Tourette syndrome (OMIM:137580)
- SMARCA2: intellectual disability-sparse hair-brachydactyly syndrome (OMIM:601358, 1/3); blepharophimosis-impaired intellectual development syndrome (OMIM:619293, 1/13)
- SMC1A: Cornelia de Lange syndrome (ORPHA:199, frequent); Semilobar holoprosencephaly (ORPHA:220386, frequent)
- SMC3 (structural maintenance of chromosomes 3): Cornelia de Lange syndrome (ORPHA:199, frequent)
- SMC5: Atelis syndrome 2 (OMIM:620185, 1/4)
- SMPD1 (sphingomyelin phosphodiesterase 1): Chronic visceral acid sphingomyelinase deficiency (ORPHA:77293, very rare)
- SNHG14: Prader-Willi syndrome (OMIM:176270, frequent)
- SNORD115-1: Prader-Willi syndrome (OMIM:176270, frequent)
- SNORD116-1: Prader-Willi syndrome (OMIM:176270, frequent)
- SNRPN: Prader-Willi syndrome due to translocation (ORPHA:177907, occasional)
- SOX5: Developmental and speech delay due to SOX5 deficiency (ORPHA:313892, occasional)
- SOX6: Tolchin-Le Caignec syndrome (OMIM:618971, 10/19)
- SPEN: Radio-Tartaglia syndrome (OMIM:619312, 3/32)
- SPG7: Spastic paraplegia type 7 (ORPHA:99013, frequent)
- SPRED1: Legius syndrome (ORPHA:137605, very rare); Legius syndrome (OMIM:611431, 2/40)
- SPTAN1: DEVELOPMENTAL DELAY WITH OR WITHOUT EPILEPSY (OMIM:620540, 3/21)
- SPTBN1: developmental delay, impaired speech, and behavioral abnormalities (OMIM:619475, 12/22)
- SRCAP (Snf2 related CREBBP activator protein): Floating-Harbor syndrome (ORPHA:2044, occasional)
- SRPX2 (sushi repeat containing protein X-linked 2): Self-limited epilepsy with centrotemporal spikes (ORPHA:1945, occasional)
- SRRM2: intellectual developmental disorder, autosomal dominant 72 (OMIM:620439, 6/22)
- STAG2: Alobar holoprosencephaly (ORPHA:93925, frequent); Mullegama-Klein-Martinez syndrome (OMIM:301022, very rare); Semilobar holoprosencephaly (ORPHA:220386, frequent)
- STEEP1: intellectual developmental disorder, X-linked 107 (OMIM:301013, 1/6)
- STIL: Midline interhemispheric variant of holoprosencephaly (ORPHA:93926, frequent); Lobar holoprosencephaly (ORPHA:93924, frequent); Alobar holoprosencephaly (ORPHA:93925, frequent); 1 more
- STS: Recessive X-linked ichthyosis (ORPHA:461, frequent); Syndromic recessive X-linked ichthyosis (ORPHA:281090, frequent)
- STX1A: Williams syndrome (ORPHA:904, frequent)
- SUPT16H: 14q11.2 microduplication syndrome (ORPHA:261229, frequent)
- SYNGAP1: Non-specific early-onset epileptic encephalopathy (ORPHA:442835, occasional); Epilepsy with myoclonic-atonic seizures (ORPHA:1942, frequent)
- SYNJ1: Non-specific early-onset epileptic encephalopathy (ORPHA:442835, occasional)
- SZT2 (SZT2 subunit of KICSTOR complex): Non-specific early-onset epileptic encephalopathy (ORPHA:442835, occasional)
- TAF1: intellectual developmental disorder, X-linked, syndromic 33 (OMIM:300966, 2/8)
- TANC2: intellectual developmental disorder with autistic features and language delay, with or without seizures (OMIM:618906, 4/14)
- TAOK1: developmental delay with or without intellectual impairment or behavioral abnormalities (OMIM:619575, 3/28)
- TBC1D23: pontocerebellar hypoplasia, type 11 (OMIM:617695, 1/4)
- TBC1D24: Myoclonic epilepsy of infancy (ORPHA:86909, very frequent)
- TBCB: neurodevelopmental disorder with behavioral abnormalities and childhood-onset spastic paraplegia (OMIM:621382, 5/10)
- TBL1X: hypothyroidism, congenital, nongoitrous, 8 (OMIM:301033)
- TBL2: Williams syndrome (ORPHA:904, frequent)
- TBX1: 22q11.2 duplication syndrome (ORPHA:1727, occasional); 22q11.2 deletion syndrome (ORPHA:567, frequent); DiGeorge syndrome (OMIM:188400)
- TBX2 (T-box transcription factor 2): vertebral anomalies and variable endocrine and T-cell dysfunction (OMIM:618223, 1/4)
- TET3 (tet methylcytosine dioxygenase 3): Beck-Fahrner syndrome (OMIM:618798, 3/6)
- TGFBR2: Lynch syndrome (ORPHA:144, frequent)
- TGIF1: Midline interhemispheric variant of holoprosencephaly (ORPHA:93926, frequent); Lobar holoprosencephaly (ORPHA:93924, frequent); Alobar holoprosencephaly (ORPHA:93925, frequent); 1 more
- THRB (thyroid hormone receptor beta): thyroid hormone resistance, generalized, autosomal recessive (OMIM:274300, 1/1); Resistance to thyroid hormone due to a mutation in thyroid hormone receptor beta (ORPHA:566243, frequent); thyroid hormone resistance, generalized, autosomal dominant (OMIM:188570, 1/2)
- TIAM1: neurodevelopmental disorder with language delay and seizures (OMIM:619908, 2/2)
- TIMM8A: Mohr-Tranebjaerg syndrome (ORPHA:52368, very rare)
- TKT: Transketolase deficiency (ORPHA:488618, frequent); transketolase deficiency (OMIM:617044, 2/5)
- TLK2: intellectual developmental disorder, autosomal dominant 57 (OMIM:618050)
- TMCO1: craniofacial dysmorphism, skeletal anomalies, and impaired intellectual development 1 (OMIM:213980, 1/11)
- TMEM270: Williams syndrome (ORPHA:904, frequent)
- TMEM67: Senior-Boichis syndrome (ORPHA:84081, occasional)
- TNFSF4: Narcolepsy type 1 (ORPHA:2073, frequent)
- TNIK: intellectual developmental disorder, autosomal recessive 54 (OMIM:617028, 1/4)
- TNPO2: intellectual developmental disorder with hypotonia, impaired speech, and dysmorphic facies (OMIM:619556)
- TNRC6B: global developmental delay with speech and behavioral abnormalities (OMIM:619243, 11/17)
- TPH2: attention deficit-hyperactivity disorder, susceptibility to, 7 (OMIM:613003, 2/2)
- TRAK1: Non-specific early-onset epileptic encephalopathy (ORPHA:442835, occasional)
- TRAPPC14: primary autosomal recessive microcephaly 25 (OMIM:618351, 3/3)
- TRIO: intellectual developmental disorder, autosomal dominant 44, with microcephaly (OMIM:617061, 11/17); intellectual developmental disorder, autosomal dominant 63, with macrocephaly (OMIM:618825, 4/9); Micrognathia-recurrent infections-behavioral abnormalities-mild intellectual disability syndrome (ORPHA:476126, occasional)
- TSC1: tuberous sclerosis 1 (OMIM:191100); Tuberous sclerosis complex (ORPHA:805, occasional)
- TSC2: Tuberous sclerosis complex (ORPHA:805, occasional); tuberous sclerosis 2 (OMIM:613254)
- TSHB: Isolated thyroid-stimulating hormone deficiency (ORPHA:90674, occasional)
- TUBA1A: Tubulinopathy-associated dysgyria (ORPHA:467166, frequent)
- TUBB2B: Polymicrogyria due to TUBB2B mutation (ORPHA:300573, occasional); Tubulinopathy-associated dysgyria (ORPHA:467166, frequent)
- TUBB3: Tubulinopathy-associated dysgyria (ORPHA:467166, frequent)
- TUBG1: 15q11.2 microdeletion syndrome (ORPHA:261183, frequent)
- UBA5: Non-specific early-onset epileptic encephalopathy (ORPHA:442835, occasional)
- UBAP2L: neurodevelopmental disorder with impaired language, behavioral abnormalities, and dysmorphic facies (OMIM:620494, 6/18)
- UBE3A: 15q11q13 microduplication syndrome (ORPHA:238446, very frequent)
- UBE4A (ubiquitination factor E4A): neurodevelopmental disorder with hypotonia and gross motor and speech delay (OMIM:619639, 2/6)
- UBR5: neurodevelopmental disorder with speech delay and behavioral abnormalities (OMIM:621372, 3/3)
- UFD1: 22q11.2 deletion syndrome (ORPHA:567, frequent)
- UFSP2: Non-specific early-onset epileptic encephalopathy (ORPHA:442835, occasional)
- UGGT1: Congenital disorder of glycosylation, type IICC (OMIM:621381, 2/2)
- UPF3B: Lujan-Fryns syndrome (ORPHA:776, frequent)
- USP7: Hao-Fountain syndrome due to 16p13.2 microdeletion (ORPHA:500055, frequent)
- VPS37D: Williams syndrome (ORPHA:904, frequent)
- WAC: Facial dysmorphism-developmental delay-behavioral abnormalities syndrome due to WAC point mutation (ORPHA:466950, frequent); Facial dysmorphism-developmental delay-behavioral abnormalities syndrome due to 10p11.21p12.31 microdeletion (ORPHA:284169, very frequent); DeSanto-Shinawi syndrome due to WAC point mutation (OMIM:616708)
- WBP11: vertebral, cardiac, tracheoesophageal, renal, and limb defects (OMIM:619227, 2/9)
- WDR83OS: neurodevelopmental disorder with variable familial hypercholanemia (OMIM:621016, 2/9)
- WSB2 (WD repeat and SOCS box containing 2): Luo-Agrawal neurodevelopmental syndrome (OMIM:621552, 1/1)
- XPO1: 2p15p16.1 microdeletion syndrome (ORPHA:261349, frequent)
- YME1L1: optic atrophy 11 (OMIM:617302, 1/4)
- YWHAG: developmental and epileptic encephalopathy, 56 (OMIM:617665, 1/4); Non-specific early-onset epileptic encephalopathy (ORPHA:442835, occasional)
- YY1: Gabriele-de Vries syndrome (ORPHA:506358, occasional); Gabriele de Vries syndrome (OMIM:617557, 1/10)
- ZDHHC9: Lujan-Fryns syndrome (ORPHA:776, frequent)
- ZFX: intellectual developmental disorder, X-linked, syndromic 37 (OMIM:301118, 6/18)
- ZIC2: Midline interhemispheric variant of holoprosencephaly (ORPHA:93926, frequent); Lobar holoprosencephaly (ORPHA:93924, frequent); Alobar holoprosencephaly (ORPHA:93925, frequent); 1 more
- ZMIZ1: neurodevelopmental disorder with dysmorphic facies and distal skeletal anomalies (OMIM:618659)
- ZMYM2: neurodevelopmental-craniofacial syndrome with variable renal and cardiac abnormalities (OMIM:619522, 3/19)
- ZMYM3: intellectual developmental disorder, X-linked 112 (OMIM:301111, 2/2)
- ZNF292: intellectual developmental disorder, autosomal dominant 64 (OMIM:619188, 9/27)
- ZNF365: Narcolepsy type 1 (ORPHA:2073, frequent)

Genes in whose patients this phenotype was looked for and not seen (1):
- ZBTB20 (zinc finger and BTB domain containing 20): Primrose syndrome (OMIM:259050, 0/6)
